Organism: Homo sapiens
Source: Harmonizome dataset GO Biological Process Annotations 2015
Set type: biological process

Genes (594):
TNMD, EIF2AK1, BDNF, TES, VIPR2, PER2, WNT5A, SSTR5, KLF13, SESN1, INTU, SMAD2, UTP20, BRD7, TGFB1I1, FLT3, DELEC1, IFIT3, CDKN2B, IRF1, FUZ, KMT2A, STRN, COL4A3, PELI1,
BTG4, SFTPD, HMGA1, GATA1, CDKN3, IL24, CDKN1A, PPP2R5C, LRP6, SMAD1, CDKN2D, HPN, PRNP, B4GALT1, LIMS1, OVOL2, CD33, HLA-G, RARRES1, PBLD, ADARB1, HRG, BTG2, NR2E1, TSC2,
ADAMTS1, RERG, C1QL4, ASPH, TSPO, TBX5, GTPBP4, SSTR2, TP73, SST, KLF9, CD37, KLF4, PINX1, KANK2, NHERF1, DLG5, TNFAIP3, PAK1, WDR77, CGRRF1, IFT74, REST, SERPINE2, VSIR,
BRCA2, PAX6, LYN, ILK, ITGB1, DRD2, GNRH1, KDM2B, AGTR2, DLC1, MEF2C, BAX, FTH1, CTNNA1, TGFBR2, MYOG, PRKRA, CDK6, SRF, PHF14, TOB1, TRIB1, SIRT2, EFNB2, FGFRL1,
PKD2, PIM2, SLC6A4, SLIT3, ING4, LTA, ATP5F1A, CDH13, MYO16, BMP7, DLG1, DICER1, COL18A1, NODAL, APOD, BTLA, KLF10, OPRM1, PAWR, EEF1E1, RNF139, EAF2, TNFRSF13B, SFRP5, TFAP2A,
HDAC4, GAS1, RNF10, IGFBP6, NDRG2, GPNMB, E2F1, STAT1, PTPRK, AMBRA1, S100A11, ACVR1C, MYOCD, FRK, ANG, STK11, DDR1, NOTCH1, FGFBP1, ADCYAP1, NRK, IFT122, PMAIP1, ATRAID, CYP27B1,
ASCL2, P3H1, CD300A, PODN, TNS2, JARID2, DNAJA3, COPS8, CAV2, MTBP, NUPR1, SMAD3, H2AC6, CIB1, SFRP1, KIFAP3, AIMP1, RARG, XCL1, RBBP4, GJB6, FBXO2, A4GNT, WDR6, OSM,
RAPGEF1, IFNLR1, ABI1, HMOX1, GSTP1, TIMP2, BMPR2, EMD, NCK2, GDF5, NPPC, VSX2, CTBP1, BTG3, ATM, IL15, ATP8A2, NPR3, ZBTB16, VEGFC, NOTCH2, IL2RA, PPARG, CDC73, DACH1,
AXIN2, MAGED1, KAT2B, NDRG4, WT1, TNFRSF14, DRC4, BNIPL, MAGI2, CD164, CSNK2B, ROR2, NPR1, IGFBP3, ZEB1, SNAI2, FBXW7, CDC6, NPM1, PML, NACC2, TP53INP1, IL1A, MSTN, SLIT2,
GREM1, THBS1, CPB2, MFN2, IL12B, NEURL1, TSPAN32, RASSF5, FKTN, PTPN6, FOXJ1, IL1B, GATA2, GPC3, PTH1R, PDE5A, BTN2A2, P3H3, SOX11, TNF, MXD4, DLEC1, ALOX15B, LST1, BCL6,
EIF2AK2, TNFRSF9, CUL4A, DLG3, IL6, MARVELD3, CTBP2, CD9, SOX4, FABP7, OGN, KCTD11, CD109, NELL1, BCL11B, ADORA1, TESC, FYRD1, CYP1B1, JAK2, TP53I11, GSDME, IGFBP5, FGFR3, SH3BP4,
TSC1, INHBA, PRKCA, DPT, CUL2, CASK, TGFB2, MED1, WNT9A, LDOC1, RAPGEF2, LBX1, IRF6, PTGES, TOB2, NDFIP1, CGREF1, LRRC32, KISS1R, VSIG4, SIRPG, SKI, APOH, TMEM115, APOE,
TGIF1, SMARCA2, PMP22, CHD5, ITGA1, BCL2, TNFRSF21, XDH, BMP2, PDS5B, IFI30, IFNG, FOXO4, VASH1, SOX9, SMAD4, STAT3, IFT80, DLL4, RUNX3, PTHLH, SOX7, BCHE, SPEG, PTK2B,
F2R, PLXNB1, PTPRJ, PEX2, RPS6KA2, FOXP3, RARB, PTPN14, DAB2IP, PTGS2, SMARCB1, TFDP1, PHB2, HES1, SRPX, MORC3, ADGRG1, ETV4, ZNF503, PRDM1, ITCH, SCGB1A1, TGFB3, PTPRU, SSTR1,
WFDC1, MTSS1, HNF4A, DHRS2, TSG101, TGFBR1, VHL, CXCL8, FEZF2, AIF1, GML, STRAP, SF1, CD274, VIP, TFF1, DHCR24, TMEM127, FABP3, LIMS2, CDH5, VAX1, CDKN2C, KLF11, FZD5,
SMAD6, AZGP1, IL26, NR2F2, FEZF1, TRIM32, CAV1, SPRY2, IGF1, IL10, SAV1, E2F7, CDK10, PHOX2B, PLAAT4, IFT57, TFAP2B, GAL, ING5, CER1, HSF1, RAF1, GDF2, INCA1, CUL1,
HGS, NOX4, RXFP2, GATA3, BMP4, PTEN, STK3, ADAMTS8, CEND1, FABP6, APC, CTSV, INPPL1, B4GALT7, ING1, BMP5, ADM, CUL5, AGT, SPRY1, LZTS2, SULF1, RBM5, ATP5IF1, IL20RB,
CEBPB, TAX1BP3, WNT10B, ADGRB1, SFRP4, NR2E3, HRAS, GPLD1, IFNK, RBP4, TGFB1, SCG2, LILRB1, RC3H1, PLG, ACVRL1, MCC, ZNF268, PDX1, RNF41, PTGIR, TGFBR3, VDR, PPARD, RB1,
MDM4, SPARC, FGF10, CSK, XIRP1, CLMN, IFNL1, FAP, PARP10, MAP2K1, IL12A, SSTR4, UMOD, ADIPOQ, CBLB, SSTR3, PLPP1, SCIN, NDN, MED25, WNT11, SFN, NOG, CNOT8, ERBB4,
MYC, PROX1, WNK2, CEBPA, SMYD2, PLA2G2A, NOS3, CCL23, ROBO1, ETS1, IDO1, GHRL, NTRK1, BTG1, SFRP2, PPM1D, CXCL1, MSX2, ALDH1A2, PTPRM, ESR2, GLMN, MNT, PBRM1, GJA1,
TENM1, CD276, BECN1, PHB1, CDKN1B, GPER1, ID2, PRDX4, IFT52, TWIST2, CNOT7, NFIB, PKP2, NUP62, SIX5, THAP12, CDH1, PDCD10, ITGB1BP1, FLCN, KRIT1, SHH, P3H2, EREG, NKX3-1,
SLURP1, INSL3, KDF1, PDCD5, IGFBP7, TLR2, SOD2, TRIM35, NKX2-8, CTNNBIP1, GLI3, CTLA4, PDCD1LG2, FRZB, NF2, MEN1, CNMD, ING2, RARA, IFT172, RGCC, MSX1, SERPINF1, JUN, SOX2,
GDF11, NF1, MED31, STK4, AIMP2, TINF2, E2F3, TRIM24, CTNNB1, FGFR2, BAK1, NME1, CDKN2A, POU1F1, TP53, DIS3L2, BMPR1B, LIF, HDAC2, IHH, TNFRSF8, ADRA1A, MXI1, WARS1, RBPJ,
IL2, BAP1, CHERP, COMT, MNDA, CASP3, TFAP4, INSM1, ERBB2, IFITM1, CDKN1C, IFT88, ENPP7, SKAP2, DNAJB2, FOSL1, EMP3, PTCH1, PTPN2

Gene list: negative regulation of cell proliferation
Any process that stops, prevents or reduces the rate or extent of cell proliferation. (Gene Ontology, GO_0008285)
Link: http://amigo.geneontology.org/amigo/term/GO:0008285
